# TG(20:0/20:3(5Z,8Z,11Z)/20:4(8Z,11Z,14Z,17Z))

Organism: Homo sapiens
Source: Harmonizome dataset HMDB Metabolites of Enzymes
Set type: metabolite
Association: protein-metabolite associations by manual literature curation
Measurement: association by literature curation

Genes (34):
- APOA1 (apolipoprotein A1)
- APOA4 (apolipoprotein A4)
- APOA5 (apolipoprotein A5)
- APOB (apolipoprotein B)
- APOC3 (apolipoprotein C3)
- APOE (apolipoprotein E)
- CD36 (CD36 molecule (CD36 blood group))
- CEL (carboxyl ester lipase)
- CES1 (carboxylesterase 1)
- CETP (cholesteryl ester transfer protein)
- CPT1A (carnitine palmitoyltransferase 1A)
- CPT1B (carnitine palmitoyltransferase 1B)
- CPT2 (carnitine palmitoyltransferase 2)
- DGAT1 (diacylglycerol O-acyltransferase 1)
- DGAT2 (diacylglycerol O-acyltransferase 2)
- LIPA (lipase A, lysosomal acid type)
- LIPC (lipase C, hepatic type)
- LIPE (lipase E, hormone sensitive type)
- LIPF (lipase F, gastric type)
- LIPG (lipase G, endothelial type)
- LPL (lipoprotein lipase)
- MGLL (monoglyceride lipase)
- MOGAT1 (monoacylglycerol O-acyltransferase 1)
- MOGAT2 (monoacylglycerol O-acyltransferase 2)
- MOGAT3 (monoacylglycerol O-acyltransferase 3)
- MTTP (microsomal triglyceride transfer protein)
- P4HB (prolyl 4-hydroxylase subunit beta)
- PLB1 (phospholipase B1)
- PNLIP (pancreatic lipase)
- PNLIPRP1 (pancreatic lipase related protein 1)
- PNLIPRP2 (pancreatic lipase related protein 2 (gene/pseudogene))
- PNPLA3 (patatin like domain 3, 1-acylglycerol-3-phosphate O-acyltransferase)
- PNPLA4 (patatin like domain 4, phospholipase and triacylglycerol lipase)
- SLC27A1 (solute carrier family 27 member 1)

Link: http://www.hmdb.ca/metabolites/HMDB45810
